18844975-Table1a
Homo sapiens, Harmonizome dataset GeneSigDB Published Gene Signatures

Study: PMID:18844975
Link: http://genesigdb.org/genesigdb/signaturedetail.jsp?signatureId=18844975-Table1a
Set type: PubMedID
Association: gene-PubMedID associations by PubMedID of publication reporting gene signature
Measurement: association by data aggregation

Genes (34):
GSTP1, PRSS8, LYPD3, DCLRE1B, TGFA, SERPINF1, AAK1, IDO1, RHCG, TRIM21, IL17RB, RASL11B, MYBPH, MOCS1, TTYH3, CCR7, TNFAIP8, HOXB9, TRPV6, FLRT2, RNASE2, RGS2, RPS24, PPIC, XYLT1,
NPAS1, SMYD2, RGS14, HOXB13, ABHD1, VAX2, BLVRA, TPBG, SMPX
